# atn-1

Organism: Caenorhabditis elegans
Source: WormEnrichr library PPI Hubs BioGRID 2018
Set type: interaction partners of the named gene

Genes (96):
abu-15 alp-1 aspm-1 atn-1 atp-3 B0495.9 bbs-8 bckd-1A C23G10.11 C40A11.7 C50E10.1 calf-1 cdc-26 clec-1 cogc-3 col-90 csn-2 dlat-1 dyb-1 egl-26 eif-3.D elb-1 elpc-4 ess-2 F14D7.3
F54D5.15 F54D5.4 F58H1.6 figl-1 gdi-1 gldi-4 gpc-1 gpr-1 gst-14 hrpf-2 imb-2 K01D12.7 K06H7.1 knl-3 let-805 lev-11 lin-36 lin-37 math-39 mbk-1 mbk-2 mel-11 mpk-1 ncs-5 nlp-55
npp-1 npp-19 npp-4 npp-7 npp-8 pas-1 pat-12 pbs-3 pbs-5 pdi-3 pha-4 pqn-59 prp-21 rad-54.L2 rbm-12 rfc-3 rga-3 rgs-7 rpl-5 rpl-7 rpn-11 sec-22 sem-5 smo-1 srx-136
syf-1 T27A1.3 tlf-1 tns-1 trp-2 tsg-101 twk-3 ubc-9 unc-51 vbh-1 vha-9 wdr-62 Y110A2AL.9 Y17G9B.5 Y77E11A.7 ZC178.2 ZC239.15 ZK596.2 ztf-8 zyg-8 zyx-1
